TKTL2 (Homo sapiens): relations recorded in curated interaction databases

TKTL2 interacts with ACP1 (BioGRID) [PMID 26344197]; AKR1B1 (BioGRID) [PMID 26344197]; BRME1 (BioGRID) [PMID 33961781]; ESD (BioGRID) [PMID 26344197]; FABP7 (BioGRID) [PMID 26344197]; FBLN5 (IntAct/BioGRID) [PMID 28514442, 33961781]; GLRX (BioGRID) [PMID 26344197]; LRFN4 (BioGRID) [PMID 33961781]; NFIC (IntAct/BioGRID/HPRD) [PMID 16189514]; PRCC (IntAct/BioGRID) [PMID 28514442, 33961781]; PRKN (BioGRID) [PMID 35256949]; RDX (BioGRID) [PMID 26344197]; RRP8 (BioGRID) [PMID 33961781]; SOD1 (BioGRID) [PMID 26344197]; TAGLN2 (BioGRID) [PMID 26344197]; TALDO1 (BioGRID) [PMID 26344197]; USP33 (IntAct/BioGRID) [PMID 28514442, 33961781]; ZSWIM2 (IntAct/BioGRID) [PMID 28514442, 33961781].